Organism: Xenopus laevis
Source: Gene Ontology annotations
Aspect: biological process
Evidence codes: IEA electronic annotation; ISS sequence or structural similarity

Genes annotated directly: acts upstream of or within, IEA (15):
- fbxl20.L (F-box and leucine-rich repeat protein 20 L homeolog)
- fbxl20.S (F-box and leucine-rich repeat protein 20 S homeolog)
- cul1.L (cullin 1 L homeolog)
- fbxl18.L (F-box and leucine-rich repeat protein 18 L homeolog)
- fbxo9.S (F-box protein 9 S homeolog)
- fbxo38.L (F-box protein 38 L homeolog)
- fbxw7.S (F-box and WD repeat domain containing 7 S homeolog)
- fbxo9.L (F-box protein 9 L homeolog)
- cul1.S (cullin 1 S homeolog)
- rbx1.L (ring-box 1, E3 ubiquitin protein ligase L homeolog)
- fbxo4.L (F-box protein 4 L homeolog)
- XB5919442.L (hypothetical protein LOC733811 L homeolog)
- rbx1.S (ring-box 1, E3 ubiquitin protein ligase S homeolog)
- fbxw7.L (F-box and WD repeat domain containing 7 L homeolog)
- fbxl7.S (F-box and leucine-rich repeat protein 7 S homeolog)

Genes annotated directly: acts upstream of or within, ISS (6):
fbxo31.S, fbxl15.L, fbxl5.L, ccnf.L, fbxo31.L, fbxl17.L

GO term: SCF-dependent proteasomal ubiquitin-dependent protein catabolic process
The chemical reactions and pathways resulting in the breakdown of a protein or peptide by hydrolysis of its peptide bonds, initiated by the covalent attachment of ubiquitin, with ubiquitin-protein ligation catalyzed by an SCF (Skp1/Cul1/F-box protein) complex, and mediated by the proteasome.
Identifier: GO:0031146
Synonyms: SCF-dependent proteasomal ubiquitin-dependent protein breakdown; SCF-dependent proteasomal ubiquitin-dependent protein catabolism; SCF-dependent proteasomal ubiquitin-dependent protein degradation
Parent terms: is a proteasome-mediated ubiquitin-dependent protein catabolic process
